GOBP_MONOSACCHARIDE_TRANSMEMBRANE_TRANSPORT
Homo sapiens, MSigDB 2026.2.Hs, GO biological process

monosaccharide transmembrane transport

Exact source: GO:0015749

Members (103):
- FFAR4 (free fatty acid receptor 4)
- SLC25A27 (solute carrier family 25 member 27)
- AKT2 (AKT serine/threonine kinase 2)
- SLC2A2 (solute carrier family 2 member 2)
- OPN3 (opsin 3)
- SLC5A11 (solute carrier family 5 member 11)
- IGF1 (insulin like growth factor 1)
- C3 (complement C3)
- CLIP3 (CAP-Gly domain containing linker protein 3)
- C1QTNF12 (C1q and TNF related 12)
- BRAF (B-Raf proto-oncogene, serine/threonine kinase)
- ARPP19 (cAMP regulated phosphoprotein 19)
- ADIPOQ (adiponectin, C1Q and collagen domain containing)
- PPARD (peroxisome proliferator activated receptor delta)
- ERFE (erythroferrone)
- SLC23A2 (solute carrier family 23 member 2)
- IRS1 (insulin receptor substrate 1)
- TNF (tumor necrosis factor)
- CAPN10 (calpain 10)
- FGF21 (fibroblast growth factor 21)
- MIR103A1 (microRNA 103a-1)
- SLC5A10 (solute carrier family 5 member 10)
- SLC45A2 (solute carrier family 45 member 2)
- APPL2 (adaptor protein, phosphotyrosine interacting with PH domain and leucine zipper 2)
- AKT1 (AKT serine/threonine kinase 1)
- HNF1A (HNF1 homeobox A)
- IL1B (interleukin 1 beta)
- MIR143 (microRNA 143)
- SORBS1 (sorbin and SH3 domain containing 1)
- OCLN (occludin)
- C2CD5 (C2 calcium dependent domain containing 5)
- PLA2G1B (phospholipase A2 group IB)
- SLC27A1 (solute carrier family 27 member 1)
- SLC2A9 (solute carrier family 2 member 9)
- TRIB3 (tribbles pseudokinase 3)
- INS (insulin)
- SLC2A5 (solute carrier family 2 member 5)
- APPL1 (adaptor protein, phosphotyrosine interacting with PH domain and leucine zipper 1)
- SLC5A3 (solute carrier family 5 member 3)
- SLC2A11 (solute carrier family 2 member 11)
- DHRS7C (dehydrogenase/reductase 7C)
- NR4A3 (nuclear receptor subfamily 4 group A member 3)
- GSK3A (glycogen synthase kinase 3 alpha)
- SLC5A1 (solute carrier family 5 member 1)
- OSBPL8 (oxysterol binding protein like 8)
- CERS1 (ceramide synthase 1)
- IRS2 (insulin receptor substrate 2)
- SLC2A12 (solute carrier family 2 member 12)
- SLC2A3 (solute carrier family 2 member 3)
- SLC27A4 (solute carrier family 27 member 4)
- TRARG1 (trafficking regulator of GLUT4 (SLC2A4) 1 (gene/pseudogene))
- GH1 (growth hormone 1)
- PIK3R1 (phosphoinositide-3-kinase regulatory subunit 1)
- CARTPT (CART prepropeptide)
- MIR107 (microRNA 107)
- ACACB (acetyl-CoA carboxylase beta)
- SLC2A14 (solute carrier family 2 member 14)
- SLC60A2 (solute carrier family 60 member 2)
- PRKCI (protein kinase C iota)
- PEA15 (proliferation and apoptosis adaptor protein 15)
- CTNND1 (catenin delta 1)
- SLC5A9 (solute carrier family 5 member 9)
- SLC23A1 (solute carrier family 23 member 1)
- SLC45A3 (solute carrier family 45 member 3)
- CLTCL1 (clathrin heavy chain like 1)
- PDZK1IP1 (PDZK1 interacting protein 1)
- ITLN1 (intelectin 1)
- LEP (leptin)
- RHOQ (ras homolog family member Q)
- NFE2L2 (NFE2 like bZIP transcription factor 2)
- PTPRM (protein tyrosine phosphatase receptor type M)
- RTN2 (reticulon 2)
- SLC5A2 (solute carrier family 5 member 2)
- ZDHHC7 (zDHHC palmitoyltransferase 7)
- RSC1A1
- INSR (insulin receptor)
- SLC45A1 (solute carrier family 45 member 1)
- SIRT6 (sirtuin 6)
- SLC2A4 (solute carrier family 2 member 4)
- RAB4B (RAB4B, member RAS oncogene family)
- GRB10 (growth factor receptor bound protein 10)
- SLC2A6 (solute carrier family 2 member 6)
- SELENOS (selenoprotein S)
- CREBL2 (cAMP responsive element binding protein like 2)
- RAP1A (RAP1A, member of RAS oncogene family)
- PRKCB (protein kinase C beta)
- SLC2A8 (solute carrier family 2 member 8)
- SLC5A4 (solute carrier family 5 member 4)
- PTPN11 (protein tyrosine phosphatase non-receptor type 11)
- SLC2A1 (solute carrier family 2 member 1)
- MIR223 (microRNA 223)
- SLC50A1 (solute carrier family 50 member 1)
- SLC2A10 (solute carrier family 2 member 10)
- PRKAG2 (protein kinase AMP-activated non-catalytic subunit gamma 2)
- FGF19 (fibroblast growth factor 19)
- ENPP1 (ectonucleotide pyrophosphatase/phosphodiesterase 1)
- PPBP (pro-platelet basic protein)
- PID1 (phosphotyrosine interaction domain containing 1)
- INPP5K (inositol polyphosphate-5-phosphatase K)
- POU4F2 (POU class 4 homeobox 2)
- SLC2A7 (solute carrier family 2 member 7)
- SLC26A5 (solute carrier family 26 member 5)
- PTH (parathyroid hormone)
